# PD187448

Organism: Homo sapiens
Source: Probes & Drugs

Targets (11):
- HDAC1 (histone deacetylase 1): cellular pActivity 7.15
- HDAC10 (histone deacetylase 10): cellular pActivity 7.5
- HDAC11 (histone deacetylase 11): cellular pActivity 7.5
- HDAC2 (histone deacetylase 2): cellular pActivity 7.5
- HDAC3 (histone deacetylase 3): cellular pActivity 7.5
- HDAC4 (histone deacetylase 4): cellular pActivity 7.5
- HDAC5 (histone deacetylase 5): cellular pActivity 7.5
- HDAC6 (histone deacetylase 6): cellular pActivity 7.5
- HDAC7 (histone deacetylase 7): cellular pActivity 7.5
- HDAC8 (histone deacetylase 8): cellular pActivity 7.5
- HDAC9 (histone deacetylase 9): cellular pActivity 7.5
